CEMDR(WBbt:0004943)
Caenorhabditis elegans, WormEnrichr library Anatomic Associations WormBase 2018

Set type: genes associated with an anatomical structure

Genes (24):
nphp-1, tba-6, pkd-2, osm-9, nphp-4, atp-2, ida-1, cil-7, daf-37, unc-86, nphp-2, osm-6, daf-19, lov-1, flp-19, klp-6, ceh-30, tbb-4, ccpp-1, cwp-5, osm-3, unc-17, cho-1, stam-1
